Organism: Mus musculus
Source: Mouse Genome Informatics, Mammalian Phenotype annotations of single-gene genotypes

Genes whose perturbation gives this phenotype (3):
- Kbtbd13 (kelch repeat and BTB (POZ) domain containing 13): Kbtbd13<em1Coeo>/Kbtbd13<em1Coeo> PMID:31671076
- Sgca (sarcoglycan, alpha (dystrophin-associated glycoprotein)): Sgca<tm1Kcam>/Sgca<tm1Kcam> PMID:9744877
- Stim1 (stromal interaction molecule 1): Stim1<tm1.1Pg>/Stim1<+> PMID:31666234; Stim1<tm3Ics>/Stim1<+> PMID:30576443

Phenotype: increased soleus weight
increase in the weight of the superficial flat broad muscle of the calf that is responsible for plantar flexion of the foot
Identifier: MP:0009425
Parent terms: is a abnormal soleus weight
